# microcephaly

Organism: Mus musculus (genes given as human orthologs)
Source: Harmonizome dataset IMPC Knockout Mouse Phenotypes
Set type: phenotype
Association: gene-phenotype associations from phenotyping studies of knockout mice
Measurement: association by various assays depending on phenotype

OMIM mapping confirmed by DO. [SN]. (Human Disease Ontology, DOID_10907)

Genes (34):
XPO5, UFSP2, CEP97, RNF10, TCTN1, ZC3H11B, MYB, NXN, GABPA, SCX, APBB2, GJB3, ZNF414, ZNF503, DBN1, DNM1, RBBP4, SMG5, UBR2, SNAI2, TBR1, XPO1, PCCB, DLG5, KRT14,
RBM22, MBD6, CNNM2, LGI4, ACTG1, SPTAN1, NALCN, CWC22, ZC3H4
